# proton-transporting V-type ATPase complex assembly

Organism: Homo sapiens
Source: Gene Ontology annotations
Aspect: biological process
Evidence codes: IDA direct assay; ISS sequence or structural similarity

The aggregation, arrangement and bonding together of a proton-transporting V-type ATPase complex, proton-transporting two-sector ATPase complex that couples ATP hydrolysis to the transport of protons across a concentration gradient.

Genes annotated directly (2):
- PIP4P1 (phosphatidylinositol-4,5-bisphosphate 4-phosphatase 1): involved in, ISS
- TMEM9 (transmembrane protein 9): involved in, IDA PMID:30374053

Further genes annotated to more specific terms (8):
- ALDOB (aldolase, fructose-bisphosphate B)
- ATP6V1B1 (ATPase H+ transporting V1 subunit B1)
- DMXL1 (Dmx like 1)
- DMXL2 (Dmx like 2)
- TM9SF4 (transmembrane 9 superfamily member 4)
- VMA12 (vacuolar ATPase assembly factor VMA12)
- VMA21 (vacuolar ATPase assembly factor VMA21)
- VMA22 (vacuolar ATPase assembly factor VMA22)

Identifier: GO:0070070
Parent terms: is a proton-transporting two-sector ATPase complex assembly
Child terms with annotated genes: vacuolar proton-transporting V-type ATPase complex assembly (8)
